ameloblast differentiation
Macaca mulatta, Gene Ontology annotations

The process in which a relatively unspecialized cell acquires specialized features of an ameloblast, a cylindrical epithelial cell in the innermost layer of the enamel organ.

Identifier: GO:0036305
Parent terms: is a columnar/cuboidal epithelial cell differentiation
Aspect: biological process
Evidence codes: IBA biological aspect of ancestor; IEA electronic annotation

Genes annotated directly (4):
- PKP1 (plakophilin 1): involved in, IEA
- ASCL5 (achaete-scute family bHLH transcription factor 5): involved in, IEA
- NTF4 (neurotrophin 4): involved in, IEA
- RUFY3 (RUN and FYVE domain containing 3): involved in, IBA
